GO term: positive regulation of protein maturation
Species: Bos taurus
Database: Gene Ontology annotations
Description: Any process that activates or increases the frequency, rate or extent of protein maturation.
Identifier: GO:1903319
Synonyms: up regulation of protein maturation; up-regulation of protein maturation; upregulation of protein maturation
Parent terms: is a positive regulation of gene expression; is a positive regulation of protein metabolic process; is a regulation of protein maturation
Regulates: positively regulates protein maturation
Child terms with annotated genes: positive regulation of protein processing (17)
Aspect: biological process
Evidence codes: IEA electronic annotation

Genes annotated directly (1):
- TFR2 (transferrin receptor 2): involved in, IEA

Further genes annotated to more specific terms (17):
ASTL, CLEC3B, MELTF, TNP1, MYH9, S100A10, SUFU, CCBE1, GSK3B, GSN, PLGRKT, ANXA2, F12, TNF, NLRC4, NKD2, TNP2
